# myofibrillar myopathy 8

Organism: Homo sapiens
Source: Alliance of Genome Resources disease annotations
Evidence codes: IAGP association of genotype and phenotype

A myofibrillar myopathy that is characterized by childhood onset of slowly progressive proximal muscle weakness and atrophy resulting in increased falls, gait problems, and difficulty running or climbing stairs, and has material basis in autosomal recessive inheritance of homozygous or compound heterozygous mutation in the PYROXD1 gene on chromosome 12p12.

Associated genes (1):
- PYROXD1 (pyridine nucleotide-disulphide oxidoreductase domain 1): implicated, IAGP

Identifier: DOID:0080308
Synonyms: MFM8; PYROXD1-RELATED CONDITION
Parent terms: is a autosomal recessive disease; is a myofibrillar myopathy
